# PRDM16 (PR/SET domain 16)

Organism: Homo sapiens
Source: ChEA3 tissue library, brain
Content: genes co-expressed with the factor in samples of this tissue

Co-expressed genes (300):
FOXG1, RP11-108A14.2, LHX2, RP11-157L3.9, SDAD1P4, COL2A1, TSBP1, ARID1A, RPS3AP22, COL4A6, STX8P1, PALMD, IL17RD, CDC20B, CROCC2, GTF2IP14, RP11-526D8.7, RSPO1, GOLGA6L9, COL4A5, SYNE2, RANP2, EMX2, SLC4A5, SPAG17,
MAPK15, S1PR3, NEUROG2, SOX9, RALGAPA1P1, SRSF11, NBPF26, DRC3, CTC-498M16.3, MED15P8, SLC13A4, FOXN4, RP11-206L10.2, ZNF540, SLC5A1, LRRIQ1, CLIC6, NBPF19, RPGR, CAPSL, AC007906.1, CIMAP3, CDON, KDM2B, DNAI1,
HMGB3P3, CIRSR, NXNL2, ACRBP, CCDC169, ADH4, SDK2, HES1, OPHN1, TBR1, TECRL, GAS2L3, GOLGA2P7, IGF1R, AC004019.10, CAPN6, GDF7, NKAIN3, MDM4, FBXL13, NFIA, DNAI2, MIOS, ZNG1E, MCOLN3,
FZD8, GPC4, ANKRD66, PHIP, MTCYBP29, WSB1, FBN2, DMRTA2, TPH2, REXO1L1P, RSPH1, RP11-259P15.4, TEKT1, WBP4, KLHL28, WNT8B, CFAP43, NBPF11, NOTCH3, FGFR2, AP002962.1, EFHC1, UBE2V1P1, CREB5, RBBP6,
TMEM176A, RP11-646I6.3, VANGL2, BCL11A, HTN1, DELEC1, LRRC71, CTD-2554C21.2, ECM2, ADAMTS16, PLEKHA5, RP11-381O7.3, TTC23L, DUSP10, OTX1, VWA5B1, ARX, IGDCC4, EFNB2, CYCSP24, CREBBP, CCAR1, CFAP126, KMT2C, AC006042.8,
DNAH12, NOTCH2, NOTCH1, CELSR1, VNN3P, EFCAB6, AFDN, AC138035.3, LTBP4, PRELID2, SHOC1, CEP95, TEKT2, NR2E1, SLC10A1, RAB27A, GALR1, MPPED2, GRM8, F2RL3, RPL36P19, SFRP1, GEN1, VWA3A, PKHD1,
SAXO4, CYSLTR1, GRM6, AGO3, FZD5, CNEP1R1, RPL31P52, CCDC40, GLI3, NHSL1, TMEM231, RP13-492C18.2, RP11-673C5.1, TPTEP1, CEP89, WDR90, CYSLTR2, SCUBE1, INHBB, UVSSA, H3-3B, TEX35, AC013267.1, NBPF10, LRRC46,
PHACTR4, SHROOM3, RP11-726G1.1, C18orf63, DEFB109D, C1orf87, CPNE3, CATSPER2P1, CFAP70, NYNRIN, KIF14, LCE6A, LINC02210, OR4A7P, ZNF300P1, DKK2, RP11-351O1.4, FEZF2, NBPF9, YRDCP3, RP11-536C10.20, OR8H2, PRKAG3, GLB1L2, NAV1,
TRAPPC3L, MAB21L3, RP11-568K15.1, TEX44, ODAD1, MEGF6, WTAP, AC009237.10, CPN2, PCNX4, SAMD5, CFAP69, UBE2Q2P2, CASP14, TMEM170A, DRC9, PROSER3, RP11-551G24.3, CIP2A, ZC3H11D, FYB2, SP8, LRRC37A2, CFAP157, WEE1,
SPATA6L, CFAP276, ABCC5, TCF4, MOV10, RANBP17, CFAP65, AC243687.1, DNAJC19P5, CROCC, RP11-749H20.3, DLG5, SIN3A, FOXJ1, PARD3B, DRC1, PRR29, GSTA3, PARP15, NINL, BTBD7, RPL19P21, RP11-455G16.1, SRSF6, CDC14C,
IGSF9, IQCE, ESF1, CCDC146, MGAT4EP, CD164L2, AC008565.1, SPATA18, CLCNKB, TFAP2C, NPIPA7, ANKRD20A11P, HEY1, FAM216B, RP11-113D6.10, SLC7A6, GPR161, MAP1B, CCDC14, MKRN1, RBM6, SREK1, RP11-5A11.1, FAM151B, RP3-520B18.1,
SYCP2, AC092580.1, RP11-147I3.1, KIF18B, CCNO, RICTOR, DCHS1, RFX3, RNF223, ST8SIA6, EPPIN, NIPBL, KAT6B, STAT2, CFAP74, HNRNPA1P24, HSD17B2, TRIM24, SRSF10, TEAD1, MCIDAS, NFIB, NHEJ1, CCND2, ANTXR1
